Gene set: vesicle transport along microtubule
Species: Homo sapiens
Database: Harmonizome dataset GO Biological Process Annotations 2025
Description: The directed movement of a vesicle along a microtubule, mediated by motor proteins. This process begins with the attachment of a vesicle to a microtubule, and ends when the vesicle reaches its final destination. (Gene Ontology, GO_0047496)
Link: http://amigo.geneontology.org/amigo/term/GO:0047496
Set type: biological process
Association: gene-biological process associations from curated gene annotations
Measurement: association by literature curation

Genes (25):
- PAFAH1B1 (platelet activating factor acetylhydrolase 1b regulatory subunit 1)
- NDEL1 (nudE neurodevelopment protein 1 like 1)
- KIF3B (kinesin family member 3B)
- KIF5B (kinesin family member 5B)
- HAP1 (huntingtin associated protein 1)
- KIF1A (kinesin family member 1A)
- CLN3 (CLN3 lysosomal/endosomal transmembrane protein, battenin)
- KIF16B (kinesin family member 16B)
- KIF13A (kinesin family member 13A)
- BICDL2 (BICD family like cargo adaptor 2)
- KIF1C (kinesin family member 1C)
- FYCO1 (FYVE and coiled-coil domain autophagy adaptor 1)
- TRAK1 (trafficking kinesin protein 1)
- CDR2L (cerebellar degeneration related protein 2 like)
- SLC6A4 (solute carrier family 6 member 4)
- TRAK2 (trafficking kinesin protein 2)
- RAB1A (RAB1A, member RAS oncogene family)
- KIF3A (kinesin family member 3A)
- KIF1B (kinesin family member 1B)
- KIFAP3 (kinesin associated protein 3)
- NDE1 (nudE neurodevelopment protein 1)
- KIF5A (kinesin family member 5A)
- FBXW11 (F-box and WD repeat domain containing 11)
- BICDL1 (BICD family like cargo adaptor 1)
- DYNC1I1 (dynein cytoplasmic 1 intermediate chain 1)
